Set: TVP15
Organism: Saccharomyces cerevisiae
Source: YeastEnrichr library PPI Hubs BioGRID 2018
Set type: interaction partners of the named gene

Genes (66):
- AKR1 (palmitoyltransferase AKR1)
- ANY1 (Any1p)
- ARF1 (Arf family GTPase ARF1)
- ARF2 (Arf family GTPase ARF2)
- AST1 (Ast1p)
- AST2 (Ast2p)
- ATF2 (alcohol O-acetyltransferase)
- ATG20 (Atg20p)
- ATG21 (Atg21p)
- ATG27 (Atg27p)
- ATP10 (Atp10p)
- ATP11 (Atp11p)
- BFR1 (Bfr1p)
- BUD14 (protein phosphatase regulator BUD14)
- CCDC155
- CDC9 (DNA ligase (ATP) CDC9)
- COG3 (Golgi transport complex subunit COG3)
- COQ5 (2-hexaprenyl-6-methoxy-1,4-benzoquinone methyltransferase)
- CSA1 (Csa1p)
- DOP1 (Dop1p)
- DOS2 (Dos2p)
- EEB1 (medium-chain fatty acid ethyl ester synthase/esterase)
- EMC5 (Emc5p)
- FTH1 (Fth1p)
- HNM1 (Hnm1p)
- HSV2 (phosphatidylinositol-3,5-bisphosphate binding protein HSV2)
- HXT1 (hexose transporter HXT1)
- INP53 (phosphatidylinositol-3-/phosphoinositide 5-phosphatase INP53)
- ISU1 (iron-binding protein ISU1)
- KEX1 (serine-type carboxypeptidase)
- LSB3 (Lsb3p)
- MRL1 (Mrl1p)
- MRPL3 (mitochondrial 54S ribosomal protein mL44 MRPL3)
- PAM16 (import motor complex subunit PAM16)
- PEP1 (type I sorting receptor)
- PEX29 (Pex29p)
- PLM2 (Plm2p)
- PMC1 (calcium-transporting ATPase PMC1)
- RBD2 (putative rhomboid protease RBD2)
- SAR1 (Arf family GTPase SAR1)
- SEC14 (phosphatidylinositol/phosphatidylcholine transfer protein SEC14)
- SEC26 (coatomer subunit beta)
- SEC27 (coatomer subunit beta')
- SEC62 (Sec63 complex subunit SEC62)
- SFT2 (Sft2p)
- SLY1 (syntaxin-binding protein)
- SPS18 (Sps18p)
- SRP1 (karyopherin alpha)
- SWH1 (oxysterol-binding protein related protein SWH1)
- TAE1 (N-terminal protein methyltransferase)
- TLG2 (t-SNARE syntaxin TLG2)
- TVP15 (Tvp15p)
- TVP18 (Tvp18p)
- TVP38 (Tvp38p)
- UIP3 (DUP240 family protein UIP3)
- ULP1 (SUMO protease ULP1)
- USA1 (Usa1p)
- VPS5 (sorting nexin 1)
- VPS68 (Vps68p)
- YBT1 (bile acid-transporting ATPase YBT1)
- YCR043C (uncharacterized protein)
- YFH1 (ferroxidase)
- YLR108C (uncharacterized protein)
- YML018C (uncharacterized protein)
- YPT35 (Ypt35p)
- YSC84 (Ysc84p)
